# GCNT4

Organism: Homo sapiens
Source: Harmonizome dataset Pathway Commons Protein-Protein Interactions
Set type: interacting protein
Association: protein-protein associations from low-throughput or high-throughput protein-protein interaction data
Measurement: association by data aggregation

glucosaminyl (N-acetyl) transferase 4, core 2.  (NCBI Entrez Gene Database, 51301)

Genes (18):
- MUC2 (mucin 2, oligomeric mucus/gel-forming)
- MUCL1 (mucin like 1)
- MUC3A (mucin 3A, cell surface associated)
- MUC7 (mucin 7, secreted)
- MUC21 (mucin 21, cell surface associated)
- MUC17 (mucin 17, cell surface associated)
- MUC12 (mucin 12, cell surface associated)
- MUC6 (mucin 6, oligomeric mucus/gel-forming (gene/pseudogene))
- MUC13 (mucin 13, cell surface associated)
- MUC16 (mucin 16, cell surface associated)
- MUC1 (mucin 1, cell surface associated)
- MUC4 (mucin 4, cell surface associated)
- MUC15 (mucin 15, cell surface associated)
- MUC5B (mucin 5B, oligomeric mucus/gel-forming)
- MUC5AC (mucin 5AC, oligomeric mucus/gel-forming)
- MUC3B (mucin 3B, cell surface associated)
- MUC20 (mucin 20, cell surface associated)
- MUC19 (mucin 19, oligomeric (gene/pseudogene))

Link: http://www.ncbi.nlm.nih.gov/gene/51301
